CYB5R1
Homo sapiens, miEAA, NPInter mature

microRNAs (8):
hsa-miR-1238-3p, hsa-miR-342-3p, hsa-miR-1299, hsa-miR-562, hsa-miR-377-3p, hsa-miR-518c-3p, hsa-miR-31-3p, hsa-miR-16-1-3p
